Organism: Homo sapiens
Source: Enrichr library Rummagene signatures
Set type: gene sets mined from supplementary tables of open-access papers
Resource: https://rummagene.com/

Labelled down (53):
AIF1, ANXA1, ANXA5, AP1B1, APOE, ASAH1, BDH2, BLVRB, BTK, C1QB, C1QC, CASP1, CD109, CD14, CSF1R, DAB2, DDAH2, EFHD2, EVL, FAHD1, FHL3, GGCT, GNS, GOLM1, GRN,
HEXA, HMGN1, LAIR1, LAIR2, LAMP1, LRP1, LYN, MMP12, MRC1, NQO2, NRP1, NRP2, OSTF1, PDXK, PILRB, PLOD1, PLOD3, PSD3, PTGR1, PYGL, QPCT, RENBP, SCRN3, SNX6, STX7,
SYK, TGM2, TPMT

Set: PMC8168470-Table 5.xlsx-Casp-4 GSDMS down-GSE116347CT26
Study: PMC8168470, GSE116347
